# Generalized hypopigmentation of hair

Organism: Homo sapiens
Source: Human Phenotype Ontology gene annotations

Reduced pigmentation of hair diffusely.

Genes with this phenotype in their diseases (8):
- ACD (ACD shelterin complex subunit and telomerase recruitment factor): Hoyeraal-Hreidarsson syndrome (ORPHA:3322, frequent)
- DKC1 (dyskerin pseudouridine synthase 1): Hoyeraal-Hreidarsson syndrome (ORPHA:3322, frequent)
- PARN (poly(A)-specific ribonuclease): Hoyeraal-Hreidarsson syndrome (ORPHA:3322, frequent)
- RTEL1 (regulator of telomere elongation helicase 1): Hoyeraal-Hreidarsson syndrome (ORPHA:3322, frequent)
- TERC (telomerase RNA component): Hoyeraal-Hreidarsson syndrome (ORPHA:3322, frequent)
- TERT (telomerase reverse transcriptase): Hoyeraal-Hreidarsson syndrome (ORPHA:3322, frequent)
- TINF2 (TERF1 interacting nuclear factor 2): Hoyeraal-Hreidarsson syndrome (ORPHA:3322, frequent)
- TYRP1 (tyrosinase related protein 1): Oculocutaneous albinism type 3 (ORPHA:79433, frequent)

Further genes annotated to more specific terms (41):
USB1, ABCA2, NOP10, TYR, LYST, TYMS, ZFX, PIGN, TGM3, MLPH, RAB27A, PAX3, SLC45A2, PAH, UBE3A, KITLG, MC1R, DSTYK, CTC1, RMRP, UBR1, TAFAZZIN, GNPTAB, MOGS, BLOC1S3,
TP63, NHP2, IFT140, BLOC1S5, SLC17A5, AP3B1, PDE4D, DPP9, NPM1, MYO5A, SLC24A5, OCA2, LPAR6, PADI3, KANSL1, WRAP53

Identifier: HP:0011358
Synonyms: Generalised hypopigmentation of hair
Parent terms: is a Hypopigmentation of hair
Child terms with annotated genes: Silver-gray hair (6); Fair hair (19); White hair (24)
